Kinase: FLT4 (fms related receptor tyrosine kinase 4)
Species: Homo sapiens
Database: KEA3, PIPs library
Content: binding partners predicted by PIPs

Interacting proteins (26):
PLCG2 ZAP70 PRKCE PDGFRB KIT PLCG1 CSF1R STAT3 PTPN11 ABL2 WAS CBLB RIN1 SHC1 SOCS3 BCAR1 SLA FLT1 GRAP JAK2 SLA2 SH2D2A MATK PIK3R2 VAV2
CRK
